# D2 dopamine receptor binding (GO:0031749)

Organism: Rattus norvegicus
Source: miEAA, GO Annotations indirect mature

microRNAs (1):
- rno-miR-140-3p
